# ribonucleoside binding

Organism: Homo sapiens
Source: Harmonizome dataset GO Molecular Function Annotations 2015
Set type: molecular function

Interacting selectively and non-covalently with a ribonucleoside, a compound consisting of a purine or pyrimidine nitrogenous base linked to ribose. (Gene Ontology, GO_0032549)

Genes (1755):
AACS, AAK1, AARS1, AARS2, AASDH, ABCA1, ABCA10, ABCA12, ABCA13, ABCA2, ABCA3, ABCA4, ABCA5, ABCA6, ABCA7, ABCA8, ABCA9, ABCB1, ABCB10, ABCB11, ABCB4, ABCB5, ABCB6, ABCB7, ABCB8,
ABCB9, ABCC1, ABCC10, ABCC11, ABCC12, ABCC2, ABCC3, ABCC4, ABCC5, ABCC6, ABCC8, ABCC9, ABCD1, ABCD2, ABCD3, ABCD4, ABCE1, ABCF1, ABCF2, ABCF3, ABCG1, ABCG2, ABCG4, ABCG5, ABCG8,
ABL1, ABL2, ACACA, ACACB, ACLY, ACOT12, ACSBG1, ACSBG2, ACSF2, ACSF3, ACSL1, ACSL3, ACSL4, ACSL5, ACSL6, ACSM1, ACSM2A, ACSM2B, ACSM3, ACSM4, ACSM5, ACSM6, ACSS1, ACSS2, ACSS3,
ACTA1, ACTA2, ACTB, ACTBL2, ACTC1, ACTG1, ACTG2, ACTR1A, ACTR1B, ACTR2, ACTR3, ACTR3B, ACTR3C, ACTR8, ACVR1, ACVR1B, ACVR1C, ACVR2A, ACVR2B, ACVRL1, ADCK1, ADCK2, ADCY1, ADCY10, ADCY2,
ADCY3, ADCY4, ADCY5, ADCY6, ADCY7, ADCY8, ADCY9, ADK, ADSS1, ADSS2, AFG1L, AFG2A, AFG2B, AFG3L2, AGAP1, AGAP2, AGAP3, AGK, AK1, AK2, AK3, AK5, AK6, AK7, AK8,
AK9, AKT1, AKT2, AKT3, ALDH18A1, ALK, ALPK1, ALPK2, ALPK3, AMHR2, ANKK1, ANXA6, APAF1, APRT, ARAF, ARF1, ARF3, ARF4, ARF5, ARF6, ARFIP2, ARFRP1, ARHGAP35, ARHGAP5, ARHGEF5,
ARL1, ARL10, ARL11, ARL13A, ARL13B, ARL14, ARL15, ARL16, ARL2, ARL3, ARL4A, ARL4C, ARL4D, ARL5A, ARL5B, ARL5C, ARL6, ARL8A, ARL8B, ARL9, ASCC3, ASNS, ASS1, ATAD1, ATAD2,
ATAD2B, ATAD3A, ATAD3B, ATAD3C, ATAD5, ATL1, ATL2, ATL3, ATM, ATP10A, ATP10B, ATP10D, ATP11A, ATP11B, ATP11C, ATP12A, ATP13A1, ATP13A2, ATP13A3, ATP13A4, ATP13A5, ATP1A1, ATP1A2, ATP1A3, ATP1A4,
ATP2A1, ATP2A2, ATP2A3, ATP2B1, ATP2B2, ATP2B3, ATP2B4, ATP2C1, ATP2C2, ATP4A, ATP5F1A, ATP5F1B, ATP5F1D, ATP6AP1, ATP6V1A, ATP6V1B1, ATP6V1B2, ATP7A, ATP7B, ATP8A1, ATP8A2, ATP8B1, ATP8B2, ATP8B3, ATP8B4,
ATP9A, ATP9B, ATR, ATRX, AURKA, AURKB, AURKC, AXL, BAZ1B, BBS10, BBS12, BCKDK, BCR, BCS1L, BLK, BLM, BMP2K, BMPR1A, BMPR1B, BMPR2, BMS1, BMX, BRAF, BRIP1, BRSK1,
BRSK2, BTAF1, BTK, BUB1, BUB1B, CACNA1B, CAD, CAMK1, CAMK1D, CAMK1G, CAMK2A, CAMK2B, CAMK2D, CAMK2G, CAMK4, CAMKK1, CAMKK2, CAMKV, CARNS1, CARS1, CARS2, CASK, CCT2, CCT3, CCT4,
CCT5, CCT6A, CCT6B, CCT7, CCT8, CCT8L2, CDC34, CDC42, CDC42BPA, CDC42BPB, CDC42BPG, CDC6, CDC7, CDK1, CDK10, CDK11A, CDK11B, CDK12, CDK13, CDK14, CDK15, CDK16, CDK17, CDK18, CDK19,
CDK2, CDK20, CDK3, CDK4, CDK5, CDK6, CDK7, CDK8, CDK9, CDKL1, CDKL2, CDKL3, CDKL4, CDKL5, CENPE, CERK, CFTR, CGAS, CHD1, CHD1L, CHD2, CHD3, CHD4, CHD5, CHD6,
CHD7, CHD8, CHD9, CHEK1, CHEK2, CHKA, CHKB, CHST12, CHST15, CHTF18, CHUK, CIITA, CILK1, CIT, CKB, CKM, CKMT2, CLCN3, CLCN4, CLCN5, CLCN6, CLCN7, CLK1, CLK2, CLK3,
CLK4, CLP1, CLPB, CLPX, CMPK1, CMPK2, COASY, COQ8A, CPLANE2, CPS1, CSF1R, CSK, CSNK1A1, CSNK1A1L, CSNK1D, CSNK1G1, CSNK1G2, CSNK1G3, CSNK2A1, CSNK2A2, CSNK2A3, CTPS1, CTPS2, CUL9, CYB5R3,
DALRD3, DAPK1, DAPK2, DAPK3, DARS1, DARS2, DCAF1, DCAKD, DCK, DCLK1, DCLK2, DCLK3, DDR1, DDR2, DDX1, DDX10, DDX11, DDX17, DDX18, DDX19A, DDX19B, DDX20, DDX21, DDX23, DDX24,
DDX25, DDX27, DDX28, DDX31, DDX39A, DDX39B, DDX3X, DDX3Y, DDX4, DDX41, DDX42, DDX43, DDX46, DDX47, DDX49, DDX5, DDX50, DDX51, DDX52, DDX53, DDX54, DDX55, DDX56, DDX59, DDX6,
DDX60, DDX60L, DGKA, DGKB, DGKD, DGKE, DGKG, DGKH, DGKI, DGKK, DGKQ, DGKZ, DGUOK, DHX15, DHX16, DHX29, DHX30, DHX32, DHX33, DHX34, DHX35, DHX36, DHX37, DHX38, DHX40,
DHX57, DHX58, DHX8, DHX9, DICER1, DIRAS1, DIRAS2, DIRAS3, DMC1, DMPK, DNA2, DNAH1, DNAH10, DNAH11, DNAH12, DNAH14, DNAH2, DNAH3, DNAH5, DNAH6, DNAH7, DNAH8, DNAH9, DNAJA1, DNAJA2,
DNAJA3, DNAJA4, DNAJC27, DNM1, DNM1L, DNM2, DNM3, DPH6, DQX1, DRC11, DRG1, DRG2, DSTYK, DTYMK, DYNC1H1, DYNC1LI1, DYNC1LI2, DYNC2H1, DYRK1A, DYRK1B, DYRK2, DYRK3, DYRK4, EARS2, EEF1A1,
EEF1A2, EEF2, EEFSEC, EFL1, EFTUD2, EGFR, EHD1, EHD2, EHD3, EHD4, EIF2AK1, EIF2AK2, EIF2AK3, EIF2AK4, EIF2B1, EIF2B2, EIF2S3, EIF4A1, EIF4A2, EIF4A3, EIF5, EIF5B, ENPP1, ENTPD1, ENTPD2,
ENTPD3, ENTPD8, EP400, EPB42, EPHA1, EPHA10, EPHA2, EPHA3, EPHA4, EPHA5, EPHA6, EPHA7, EPHA8, EPHB1, EPHB2, EPHB3, EPHB4, EPHB6, EPRS1, ERAL1, ERAS, ERBB2, ERBB3, ERBB4, ERCC2,
ERCC3, ERCC6, ERCC6L, ERCC6L2, ERN1, ERN2, ETNK1, ETNK2, FAM20B, FANCM, FARS2, FARSA, FARSB, FASTK, FBH1, FBP1, FCSK, FDXACB1, FER, FES, FGFR1, FGFR2, FGFR3, FGFR4, FGR,
FICD, FIGN, FIGNL1, FIGNL2, FKBP4, FLAD1, FLT1, FLT3, FLT4, FPGS, FPGT, FRK, FYN, G3BP1, GAK, GAL3ST3, GAL3ST4, GALK1, GALK2, GARS1, GART, GATB, GATC, GBP1, GBP2,
GBP3, GBP4, GBP5, GBP6, GBP7, GCH1, GCK, GCLC, GEM, GET3, GFM1, GFM2, GIMAP1, GIMAP2, GIMAP4, GIMAP5, GIMAP6, GIMAP7, GIMAP8, GIMD1, GK, GK2, GK5, GLUD1, GLUD2,
GLUL, GLYCTK, GMPPB, GMPS, GNA11, GNA12, GNA13, GNA14, GNA15, GNAI1, GNAI2, GNAI3, GNAL, GNAO1, GNAQ, GNAS, GNAT1, GNAT2, GNAT3, GNAZ, GNE, GNL1, GNL2, GNL3, GNL3L,
GPHN, GPN1, GPN2, GPN3, GRK1, GRK2, GRK3, GRK4, GRK5, GRK6, GRK7, GSK3A, GSK3B, GSPT1, GSPT2, GSS, GTF2F2, GTPBP1, GTPBP10, GTPBP2, GTPBP3, GTPBP4, GTPBP6, GTPBP8, GUCY1A1,
GUCY1A2, GUCY1B1, GUCY2C, GUCY2D, GUCY2F, GUF1, GUK1, H1-7, HARS1, HARS2, HASPIN, HBS1L, HCK, HELB, HELLS, HELQ, HELZ2, HFM1, HHAT, HIPK1, HIPK2, HIPK3, HIPK4, HK1, HK2,
HK3, HKDC1, HLCS, HLTF, HNRNPU, HRAS, HS3ST5, HSP90AA1, HSP90AB1, HSP90B1, HSPA12A, HSPA12B, HSPA13, HSPA14, HSPA1L, HSPA2, HSPA4, HSPA4L, HSPA5, HSPA6, HSPA8, HSPA9, HSPD1, HSPE1, HSPE1-MOB4,
HSPH1, HUNK, HYOU1, IARS1, IARS2, IDE, IDH3G, IDNK, IFIH1, IFT22, IFT27, IGF1R, IGHMBP2, IKBKB, IKBKE, ILF2, ILK, INO80, INSR, INSRR, IP6K1, IP6K2, IP6K3, IPMK, IPPK,
IRAK1, IRAK2, IRAK3, IRAK4, IRGC, IRGM, IRGQ, ITK, ITM2B, ITM2C, ITPK1, ITPKA, ITPKB, ITPKC, JAK1, JAK2, JAK3, KALRN, KARS1, KATNA1, KATNAL1, KATNAL2, KCNJ1, KCNJ10, KCNJ11,
KCNJ8, KCNT2, KDR, KHK, KIAA0232, KIF11, KIF12, KIF13A, KIF13B, KIF14, KIF15, KIF16B, KIF17, KIF18A, KIF18B, KIF19, KIF1A, KIF1B, KIF1C, KIF20A, KIF20B, KIF21A, KIF21B, KIF22, KIF23,
KIF24, KIF25, KIF26A, KIF26B, KIF27, KIF2A, KIF2B, KIF2C, KIF3A, KIF3B, KIF3C, KIF4A, KIF4B, KIF5A, KIF5B, KIF5C, KIF6, KIF7, KIF9, KIFC1, KIFC2, KIFC3, KIT, KRAS, KSR1,
KSR2, KTI12, LANCL2, LARS1, LARS2, LATS1, LATS2, LCK, LIG1, LIG3, LIG4, LIMK1, LIMK2, LMTK1, LMTK2, LMTK3, LONP1, LONP2, LRGUK, LRRK1, LRRK2, LSG1, LTK, LYN, MAGI1,
MAGI3, MAK, MAP2K1, MAP2K2, MAP2K3, MAP2K4, MAP2K5, MAP2K6, MAP2K7, MAP3K1, MAP3K10, MAP3K11, MAP3K12, MAP3K13, MAP3K14, MAP3K15, MAP3K19, MAP3K2, MAP3K20, MAP3K21, MAP3K3, MAP3K4, MAP3K5, MAP3K6, MAP3K7,
MAP3K8, MAP3K9, MAP4K1, MAP4K2, MAP4K3, MAP4K4, MAP4K5, MAPK1, MAPK10, MAPK11, MAPK12, MAPK13, MAPK14, MAPK15, MAPK3, MAPK4, MAPK6, MAPK7, MAPK8, MAPK9, MAPKAPK2, MAPKAPK3, MAPKAPK5, MARK1, MARK2,
MARK3, MARK4, MARS1, MARS2, MAST1, MAST2, MAST3, MAST4, MASTL, MAT1A, MAT2A, MATK, MCCC1, MCCC2, MCM2, MCM3, MCM4, MCM5, MCM6, MCM7, MCM8, MCM9, MCMDC2, MDN1, ME1,
MELK, MERTK, MET, MFN1, MFN2, MIEF1, MINK1, MKI67, MKKS, MKNK1, MKNK2, MLH1, MLH3, MLKL, MMAA, MMAB, MOCS1, MOCS3, MOK, MOS, MOV10, MOV10L1, MRAS, MSH2, MSH3,
MSH4, MSH5, MSH6, MST1R, MTG1, MTG2, MTHFD1, MTHFD1L, MTIF2, MTOR, MTPAP, MTREX, MUSK, MVD, MVK, MX1, MX2, MYH1, MYH10, MYH11, MYH13, MYH14, MYH15, MYH2, MYH3,
MYH4, MYH6, MYH7, MYH7B, MYH8, MYH9, MYLK, MYLK2, MYLK3, MYLK4, MYO10, MYO15A, MYO16, MYO18A, MYO18B, MYO19, MYO1A, MYO1B, MYO1C, MYO1D, MYO1E, MYO1F, MYO1G, MYO3A, MYO3B,
MYO5A, MYO5B, MYO5C, MYO6, MYO7A, MYO7B, MYO9A, MYO9B, N4BP2, NADK, NADK2, NADSYN1, NAGK, NAIP, NARS1, NARS2, NAT10, NAV2, NAXD, NDUFA10, NDUFA13, NEK1, NEK10, NEK11, NEK2,
NEK3, NEK4, NEK5, NEK6, NEK7, NEK8, NEK9, NIF3L1, NIM1K, NIN, NKIRAS1, NKIRAS2, NLK, NLRC3, NLRC4, NLRC5, NLRP1, NLRP10, NLRP11, NLRP12, NLRP13, NLRP14, NLRP2, NLRP3, NLRP4,
NLRP5, NLRP6, NLRP7, NLRP8, NLRP9, NLRX1, NME1, NME3, NME4, NME5, NME6, NME7, NME8, NME9, NMNAT1, NMNAT2, NMNAT3, NMRK1, NMRK2, NMUR2, NOA1, NOD1, NOD2, NOL9, NOLC1,
NPR1, NPR2, NPTN, NRAS, NRBP1, NRBP2, NRK, NSF, NTPCR, NTRK1, NTRK2, NTRK3, NUAK1, NUAK2, NUBP1, NUBP2, NUBPL, NUDT16, NUDT2, NUGGC, NVL, NWD1, OAS1, OAS2, OAS3,
OASL, OBSCN, OLA1, OPA1, OPLAH, ORC1, ORC4, ORC5, OXSR1, P2RX1, P2RX2, P2RX3, P2RX4, P2RX5, P2RX6, P2RX7, P2RY1, P2RY4, PAICS, PAK1, PAK2, PAK3, PAK4, PAK5, PAK6,
PALM3, PAN3, PANK1, PANK2, PANK3, PANK4, PAPOLA, PAPOLB, PAPOLG, PAPSS1, PAPSS2, PARS2, PASK, PBK, PC, PCCA, PCCB, PCK1, PCK2, PDGFRA, PDGFRB, PDIK1L, PDK1, PDK2, PDK3,
PDK4, PDPK1, PDS5B, PDXK, PEAK1, PEBP1, PEX1, PEX6, PFAS, PFKFB1, PFKFB2, PFKFB3, PFKFB4, PFKL, PFKM, PFKP, PGK1, PGK2, PGS1, PHKG1, PHKG2, PI4K2A, PI4K2B, PI4KA, PI4KB,
PIF1, PIK3C2A, PIK3C2B, PIK3C2G, PIK3C3, PIK3CA, PIK3CB, PIK3CD, PIK3CG, PIK3R4, PIKFYVE, PIM1, PIM2, PIM3, PINK1, PIP4K2A, PIP4K2B, PIP4K2C, PIP5K1A, PIP5K1B, PIP5K1C, PIP5KL1, PKDCC, PKLR, PKM,
PKMYT1, PKN1, PKN2, PKN3, PLK1, PLK2, PLK3, PLK4, PLK5, PMS1, PMS2, PMVK, PNCK, PNKP, PNPLA8, POLQ, POLR1B, POLR2B, POLR3A, POLR3B, POMK, PPIP5K1, PPIP5K2, PRAG1, PRKAA1,
PRKAA2, PRKACA, PRKACB, PRKACG, PRKAG1, PRKAG2, PRKAG3, PRKCA, PRKCB, PRKCD, PRKCE, PRKCG, PRKCH, PRKCI, PRKCQ, PRKCZ, PRKD1, PRKD2, PRKD3, PRKDC, PRKG1, PRKG2, PRKX, PRP4K, PRPS1,
PRPS1L1, PRPS2, PSKH1, PSKH2, PSMC1, PSMC2, PSMC3, PSMC4, PSMC5, PSMC6, PSTK, PTK2, PTK2B, PTK6, PTK7, PTPA, PXK, PYGL, QARS, QRSL1, RAB10, RAB11A, RAB11B, RAB12, RAB13,
RAB14, RAB15, RAB17, RAB18, RAB19, RAB1A, RAB1B, RAB20, RAB21, RAB22A, RAB23, RAB24, RAB25, RAB26, RAB27A, RAB27B, RAB28, RAB29, RAB2A, RAB2B, RAB30, RAB31, RAB32, RAB33A, RAB33B,
RAB34, RAB35, RAB36, RAB37, RAB38, RAB39A, RAB39B, RAB3A, RAB3B, RAB3C, RAB3D, RAB40A, RAB40AL, RAB40B, RAB40C, RAB41, RAB42, RAB43, RAB4A, RAB4B, RAB5A, RAB5B, RAB5C, RAB6A, RAB6B,
RAB6C, RAB7A, RAB7B, RAB8A, RAB8B, RAB9A, RAB9B, RABL2A, RABL2B, RABL3, RABL6, RAC1, RAC2, RAC3, RAD17, RAD50, RAD51, RAD51B, RAD51C, RAD51D, RAD54B, RAD54L, RAD54L2, RAF1, RALA,
RALB, RAN, RANBP17, RAP1A, RAP1B, RAP2A, RAP2B, RAP2C, RARS1, RARS2, RASD1, RASD2, RASEF, RASL10A, RASL10B, RASL11A, RASL11B, RASL12, RBKS, RECQL, RECQL4, RECQL5, REM1, REM2, RENBP,
RERG, RERGL, RET, RFC1, RFC2, RFC4, RFC5, RFK, RHEB, RHEBL1, RHOA, RHOB, RHOBTB1, RHOBTB2, RHOBTB3, RHOC, RHOD, RHOF, RHOG, RHOH, RHOJ, RHOQ, RHOT1, RHOT2, RHOU,
RHOV, RIGI, RIMKLA, RIMKLB, RIOK1, RIOK2, RIOK3, RIPK1, RIPK2, RIPK3, RIT1, RIT2, RNASEL, RND1, RND2, RND3, RNF112, RNGTT, ROCK1, ROCK2, ROR1, ROR2, ROS1, RP2, RPS6KA1,
RPS6KA2, RPS6KA3, RPS6KA4, RPS6KA5, RPS6KA6, RPS6KB1, RPS6KB2, RPS6KC1, RPS6KL1, RRAD, RRAGA, RRAGB, RRAGC, RRAGD, RRAS, RRAS2, RRM1, RTCA, RTCB, RTEL1, RTKN, RUNX1, RUNX2, RUNX3, RUVBL1,
RUVBL2, RYK, SAR1A, SAR1B, SARS1, SARS2, SBK1, SBK2, SBK3, SCG5, SCN8A, SCYL1, SCYL2, SCYL3, SEPHS1, SEPHS2, SEPTIN1, SEPTIN10, SEPTIN11, SEPTIN12, SEPTIN14, SEPTIN2, SEPTIN3, SEPTIN4, SEPTIN5,
SEPTIN6, SEPTIN7, SEPTIN8, SEPTIN9, SETX, SGK1, SGK2, SHPK, SHPRH, SIK2, SIK3, SKIC2, SLC22A4, SLC22A5, SLC27A2, SLC27A5, SLFN11, SLFN12, SLFN12L, SLFN13, SLFN14, SLFN5, SLFNL1, SLK, SMARCA1,
SMARCA2, SMARCA4, SMARCA5, SMARCAD1, SMARCAL1, SMC1A, SMC1B, SMC2, SMC3, SMC4, SMC5, SMC6, SMCHD1, SMG1, SNRK, SNRNP200, SPAG1, SPAST, SPEG, SPG7, SPHK1, SPHK2, SPO11, SRC, SRCAP,
SRL, SRMS, SRP54, SRPK1, SRPK2, SRPK3, SRPRA, SRPRB, SRR, SRXN1, STARD9, STK10, STK11, STK16, STK17A, STK17B, STK24, STK25, STK26, STK3, STK31, STK32A, STK32B, STK32C, STK33,
STK35, STK36, STK38, STK38L, STK39, STK4, STK40, STKLD1, STRADA, STRADB, STYK1, SUCLA2, SUCLG1, SUCLG2, SUPV3L1, SWAP70, SYK, SYN1, SYN2, SYN3, TAF1, TAOK1, TAOK2, TAOK3, TAP1,
TAP2, TARS1, TARS2, TARS3, TBCK, TBK1, TCP1, TDRD12, TDRD9, TEC, TEK, TENT2, TEP1, TESK1, TESK2, TEX14, TGFBR1, TGFBR2, TGM2, THG1L, THRAP3, TIE1, TIMM44, TK1, TK2,
TKFC, TLK1, TLK2, TMEM250, TNIK, TNK1, TNK2, TOP2A, TOP2B, TOR1A, TOR1B, TOR2A, TOR3A, TOR4A, TP53, TP53RK, TPK1, TPX2, TRANK1, TRAP1, TRIB1, TRIB3, TRIM23, TRIO, TRIP13,
TRIT1, TRMU, TRNT1, TRPM4, TRPM6, TRPM7, TRPV1, TRPV4, TSSK1B, TSSK2, TSSK3, TSSK4, TSSK6, TTBK1, TTBK2, TTF2, TTK, TTL, TTN, TUBA1A, TUBA1B, TUBA1C, TUBA3E, TUBA4A, TUBAL3,
TUBB, TUBB1, TUBB2A, TUBB2B, TUBB3, TUBB4A, TUBB4B, TUBB6, TUBB8, TUBD1, TUBE1, TUBG1, TUBG2, TUFM, TUT1, TWF1, TWF2, TWNK, TXK, TYK2, TYRO3, UBA1, UBA2, UBA3, UBA5,
UBA6, UBA7, UBE2A, UBE2B, UBE2C, UBE2D1, UBE2D2, UBE2D3, UBE2D4, UBE2E1, UBE2E2, UBE2E3, UBE2F, UBE2G1, UBE2G2, UBE2H, UBE2I, UBE2J1, UBE2J2, UBE2K, UBE2L3, UBE2M, UBE2N, UBE2O, UBE2Q1,
UBE2Q2, UBE2QL1, UBE2R2, UBE2S, UBE2T, UBE2U, UBE2W, UBE2Z, UCK1, UCK2, UCKL1, UHMK1, ULK1, ULK2, ULK3, ULK4, UPF1, URGCP, VARS1, VARS2, VCP, VPS4A, VPS4B, VRK1, VRK2,
VRK3, VWA8, WARS1, WARS2, WEE1, WEE2, WHR1, WNK1, WNK2, WNK3, WNK4, WRN, WRNIP1, XRCC2, XRCC3, XRCC5, XRCC6, XYLB, YARS1, YARS2, YES1, YME1L1, YTHDC2, ZAP70, ZNG1A,
ZNG1B, ZNG1C, ZNG1E, ZNG1F, ZRANB3

Link: http://amigo.geneontology.org/amigo/term/GO:0032549
